Organism: Mus musculus
Source: Rat Genome Database disease ontology annotations
Evidence codes: IMP mutant phenotype; ISO sequence orthology

Genes annotated directly (11):
- Osmr (oncostatin M receptor): ISO from ClinVar PMID:25741868
- Ikbkg (inhibitor of kappaB kinase gamma): ISO from ClinVar PMID:25741868
- Fas (Fas cell surface death receptor): ISO from ClinVar PMID:18948840
- Cybb (cytochrome b-245, beta polypeptide): ISO from ClinVar PMID:25741868
- Ctla4 (cytotoxic T-lymphocyte-associated protein 4): ISO from ClinVar PMID:25741868 | treatment, IMP PMID:10676886
- Lrba (LPS-responsive beige-like anchor): ISO from ClinVar PMID:25741868
- Spink1 (serine peptidase inhibitor, Kazal type 1): ISO from ClinVar PMID:10691414
- Ung (uracil DNA glycosylase): ISO from ClinVar PMID:25741868
- Plaa (phospholipase A2, activating protein): ISO from ClinVar PMID:16199547
- Gck (glucokinase): ISO from ClinVar PMID:12050210
- Cd3g (CD3 antigen, gamma polypeptide): ISO from ClinVar PMID:28492532

Further genes annotated to more specific terms (6):
- Dnmt3a (DNA methyltransferase 3A)
- Idh2 (isocitrate dehydrogenase 2 (NADP+), mitochondrial)
- Il6st (interleukin 6 signal transducer)
- Rhoa (ras homolog family member A)
- Ripk1 (receptor (TNFRSF)-interacting serine-threonine kinase 1)
- Tet2 (tet methylcytosine dioxygenase 2)

Disease: Lymphadenopathy
Disease of LYMPH NODES which are abnormal in size, number or consistency.
Identifier: DOID:9004150
Synonyms: adenopathies; adenopathy; lymphadenopathies
Parent terms: is a lymph node disease
Child terms with annotated genes: immunodeficiency 94 (1); Immunoblastic Lymphadenopathy (4); Autoinflammation with Episodic Fever and Lymphadenopathy (1)
